Organism: Gallus gallus
Source: miRDB v6.0
Method: targets predicted by MirTarget, scored from 50 to 100; a score above 80 is most likely real

Predicted targets, score 80 to 90 (130):
- TGM6 (transglutaminase 6)
- RNF7 (ring finger protein 7)
- MYO3B (myosin IIIB)
- DIAPH2 (diaphanous related formin 2)
- FIGN (fidgetin, microtubule severing factor)
- HOOK3 (hook microtubule tethering protein 3)
- HDHD5 (haloacid dehalogenase like hydrolase domain containing 5)
- MAP3K1 (mitogen-activated protein kinase kinase kinase 1)
- BCAS3 (BCAS3, microtubule associated cell migration factor)
- JAKMIP2 (janus kinase and microtubule interacting protein 2)
- ARRDC4 (arrestin domain containing 4)
- FIP1L1 (factor interacting with PAPOLA and CPSF1)
- BRWD3 (bromodomain and WD repeat domain containing 3)
- IKZF2 (IKAROS family zinc finger 2)
- ARID1B (AT-rich interaction domain 1B)
- PKNOX1 (PBX/knotted 1 homeobox 1)
- ESR2 (estrogen receptor 2)
- RBL1 (RB transcriptional corepressor like 1)
- CCDC3 (coiled-coil domain containing 3)
- RAB3C (RAB3C, member RAS oncogene family)
- RBM25 (RNA binding motif protein 25)
- NUDT21 (nudix hydrolase 21)
- GDPD4 (glycerophosphodiester phosphodiesterase domain containing 2)
- LOC426615 (mesoderm induction early response protein 3-like)
- NFE2L2 (nuclear factor, erythroid 2 like 2)
- ACO1 (aconitase 1, soluble)
- GSX1 (GS homeobox 1)
- LOC770026 (OX-2 membrane glycoprotein-like)
- CPSF6 (cleavage and polyadenylation specific factor 6)
- MCC (mutated in colorectal cancers)
- MBIP (MAP3K12 binding inhibitory protein 1)
- RPRD1A (regulation of nuclear pre-mRNA domain containing 1A)
- GKN2 (gastrokine 2)
- MYO3AL (myosin IIIA-like)
- SLC15A1 (solute carrier family 15 member 1)
- PTTG1IP2 (PTTG1IP family member 2)
- INSYN2B (inhibitory synaptic factor family member 2B)
- ARL5B (ADP ribosylation factor like GTPase 5B)
- TFAP2B (transcription factor AP-2 beta)
- CDK6 (cyclin dependent kinase 6)
- RBBP5 (RB binding protein 5, histone lysine methyltransferase complex subunit)
- SSH2 (slingshot protein phosphatase 2)
- SPATA18 (spermatogenesis associated 18)
- REXO4 (REX4 homolog, 3'-5' exonuclease)
- NOX4 (NADPH oxidase 4)
- DNAJC3 (DnaJ heat shock protein family (Hsp40) member C3)
- ETV6 (ETS variant 6)
- ACBD3 (acyl-CoA binding domain containing 3)
- HIVEP3 (HIVEP zinc finger 3)
- FNDC3B (fibronectin type III domain containing 3B)
- RBM33 (RNA binding motif protein 33)
- HMBOX1 (homeobox containing 1)
- SLC44A1 (solute carrier family 44 (choline transporter), member 1)
- TAB3 (TGF-beta activated kinase 1/MAP3K7 binding protein 3)
- CCDC186 (coiled-coil domain containing 186)
- ACYP1 (acylphosphatase 1)
- PACSIN2 (protein kinase C and casein kinase substrate in neurons 2)
- FRA10AC1 (FRA10A associated CGG repeat 1)
- CCDC28A (coiled-coil domain containing 28A)
- OSTF1 (osteoclast stimulating factor 1)
- BMP6 (bone morphogenetic protein 6)
- ADAMTS6 (ADAM metallopeptidase with thrombospondin type 1 motif 6)
- IFNAR1 (interferon alpha and beta receptor subunit 1)
- BLOC1S4 (biogenesis of lysosomal organelles complex 1 subunit 4)
- EPB41L1 (erythrocyte membrane protein band 4.1 like 1)
- PCDH17 (protocadherin 17)
- MAT2B (methionine adenosyltransferase 2B)
- P4HA2 (prolyl 4-hydroxylase subunit alpha 2)
- SESN3 (sestrin 3)
- SHQ1 (SHQ1, H/ACA ribonucleoprotein assembly factor)
- TRPS1 (transcriptional repressor GATA binding 1)
- GCNT1 (glucosaminyl (N-acetyl) transferase 1)
- GRM5 (glutamate receptor, metabotropic 5)
- NIPA1 (non imprinted in Prader-Willi/Angelman syndrome 1)
- ANO3 (anoctamin 3)
- PTPRE (protein tyrosine phosphatase, receptor type E)
- NCBP3 (nuclear cap binding subunit 3)
- WDR1 (WD repeat domain 1)
- SLC10A7 (solute carrier family 10 member 7)
- TCF3 (transcription factor 3)
- RNF11 (ring finger protein 11)
- DOK6 (docking protein 6)
- INO80D (INO80 complex subunit D)
- ORAI2 (ORAI calcium release-activated calcium modulator 2)
- CEP135 (centrosomal protein 135)
- IPCEF1 (interaction protein for cytohesin exchange factors 1)
- UBE4A (ubiquitination factor E4A)
- SPRTN (SprT-like N-terminal domain)
- AMD1 (adenosylmethionine decarboxylase 1)
- MIEF2 (mitochondrial elongation factor 2)
- GRK7 (G protein-coupled receptor kinase 7)
- IFT74 (intraflagellar transport 74)
- CCSER1 (coiled-coil serine rich protein 1)
- LYPLA1 (lysophospholipase 1)
- TNPO1 (transportin 1)
- SNTG1 (syntrophin gamma 1)
- TXNL4A (thioredoxin like 4A)
- APBA1 (amyloid beta precursor protein binding family A member 1)
- AUH (AU RNA binding methylglutaconyl-CoA hydratase)
- POLR3F (RNA polymerase III subunit F)
- TRIM2 (tripartite motif containing 2)
- FAM84B (family with sequence similarity 84 member B)
- JAG2 (jagged canonical Notch ligand 2)
- STK32B (serine/threonine kinase 32B)
- CLOCK (clock circadian regulator)
- KDM4B (lysine demethylase 4B)
- ZBTB42 (zinc finger and BTB domain containing 42)
- FCHSD2 (FCH and double SH3 domains 2)
- FAM3B (family with sequence similarity 3 member B)
- SLC25A6 (solute carrier family 25 member 6)
- MCU (mitochondrial calcium uniporter)
- GORASP1 (golgi reassembly stacking protein 1)
- SEMA3DL (semaphorin 3D)
- MEGF10 (multiple EGF like domains 10)
- NABP1 (nucleic acid binding protein 1)
- DLAT (dihydrolipoamide S-acetyltransferase)
- STK26 (serine/threonine protein kinase 26)
- CD164 (CD164 molecule)
- CCBE1 (collagen and calcium binding EGF domains 1)
- DENND5B (DENN domain containing 5B)
- POLL (DNA polymerase lambda)
- EPHA5 (EPH receptor A5)
- DPM1 (dolichyl-phosphate mannosyltransferase subunit 1, catalytic)
- SCN8A (sodium voltage-gated channel alpha subunit 8)
- RXFP1 (relaxin/insulin like family peptide receptor 1)
- EAF2 (ELL associated factor 2)
- BIRC6 (baculoviral IAP repeat containing 6)
- ARHGAP19 (Rho GTPase activating protein 19)
- SOAT1 (sterol O-acyltransferase 1)
- LOC427595 (uncharacterized LOC427595)

Predicted targets, score 90 to 100 (69):
- PAPSS2 (3'-phosphoadenosine 5'-phosphosulfate synthase 2)
- MYLK3 (myosin light chain kinase 3)
- AMPD3 (adenosine monophosphate deaminase 3)
- SDC2 (syndecan 2)
- API5 (apoptosis inhibitor 5)
- TSHZ3 (teashirt zinc finger homeobox 3)
- NTRK2 (neurotrophic receptor tyrosine kinase 2)
- YWHAE (tyrosine 3-monooxygenase/tryptophan 5-monooxygenase activation protein epsilon)
- TOP2B (topoisomerase (DNA) II beta)
- UBLCP1 (ubiquitin like domain containing CTD phosphatase 1)
- RNF182 (ring finger protein 182)
- ZBTB44 (zinc finger and BTB domain containing 44)
- GNA13 (G protein subunit alpha 13)
- NCKAP1 (NCK associated protein 1)
- ZNF503 (zinc finger protein 503)
- RELCH (RAB11 binding and LisH domain, coiled-coil and HEAT repeat containing)
- ZNF236 (zinc finger protein 236)
- GLIS3 (GLIS family zinc finger 3)
- TCP11 (t-complex 11)
- HIF1A (hypoxia inducible factor 1 alpha subunit)
- LHX9 (LIM homeobox 9)
- PARG (poly(ADP-ribose) glycohydrolase)
- SLC36A4 (solute carrier family 36 member 4)
- GABARAPL1 (GABA type A receptor associated protein like 1)
- DOCK5 (dedicator of cytokinesis 5)
- PRKAA2 (protein kinase AMP-activated catalytic subunit alpha 2)
- YME1L1 (YME1 like 1 ATPase)
- HCFC2 (host cell factor C2)
- TMEM200A (transmembrane protein 200A)
- CPSF2 (cleavage and polyadenylation specific factor 2)
- DACH1 (dachshund family transcription factor 1)
- EFR3A (EFR3 homolog A)
- CCL34 (C-C motif chemokine ligand 34)
- SREK1 (splicing regulatory glutamic acid and lysine rich protein 1)
- KCNQ5 (potassium voltage-gated channel subfamily Q member 5)
- COPS5 (COP9 signalosome subunit 5)
- CCAR1 (cell division cycle and apoptosis regulator 1)
- MBP (myelin basic protein)
- HOMER1 (homer scaffolding protein 1)
- CAPS2 (calcyphosine 2)
- ARMC10 (armadillo repeat containing 10)
- EXOC2 (exocyst complex component 2)
- PIK3CD (phosphatidylinositol-4,5-bisphosphate 3-kinase catalytic subunit delta)
- RGS16 (regulator of G-protein signaling 16)
- MMGT1 (membrane magnesium transporter 1)
- KDM7A (lysine demethylase 7A)
- KERA (keratocan)
- GLCCI1 (glucocorticoid induced 1)
- ERC1 (ELKS/RAB6-interacting/CAST family member 1)
- GUCY1A2 (guanylate cyclase 1 soluble subunit alpha 2)
- SIK3 (SIK family kinase 3)
- NIFK (nucleolar protein interacting with the FHA domain of MKI67)
- FAM49B (family with sequence similarity 49 member B)
- ABCG1 (ATP binding cassette subfamily G member 1)
- TIAM1 (T-cell lymphoma invasion and metastasis 1)
- GAS2 (growth arrest specific 2)
- EPC1 (enhancer of polycomb homolog 1)
- BMT2 (base methyltransferase of 25S rRNA 2 homolog)
- MLLT3 (MLLT3, super elongation complex subunit)
- IGF2BP3 (insulin like growth factor 2 mRNA binding protein 3)
- HIPK3 (homeodomain interacting protein kinase 3)
- SMAD7B (SMAD family member 7B)
- SAMD9L (sterile alpha motif domain containing 9 like)
- TLN2 (talin 2)
- CAMSAP2 (calmodulin regulated spectrin associated protein family member 2)
- SPG21 (spastic paraplegia 21 (autosomal recessive, Mast syndrome))
- XKR4 (XK related 4)
- SETBP1 (SET binding protein 1)
- KTN1 (kinectin 1)

Transcript models since retired from RefSeq, score 80 or more (137):
XM_015283042, XM_015293053, XM_015283456, XM_015281400, XM_015274464, XM_015298231, XM_004937725, XM_004937731, XM_015276183, XM_015286800, XM_015296226, XM_015293054, XM_015287771, XM_015294047, XM_004942427, XM_015287068, XM_004944449, XM_004940041, XM_015295709, XM_015289042, XM_015275228, XM_015289382, XM_015283762, XM_015289386, XM_004948523,
XM_015300179, XM_015298229, XM_015281320, XM_015289387, XM_015288794, XM_015287073, XM_015276224, XM_015289381, XM_015276826, XM_015292884, XM_015279794, XM_015286786, XM_418070, XM_015286176, XM_001233980, XM_004937723, XM_015294379, XM_015300259, XM_015283106, XM_015280203, XM_015299394, XM_015297322, XM_015299391, XM_004943237, XM_417347,
XM_015288228, XM_416699, XM_004949276, XM_015300183, XM_015286793, XM_015283699, XM_015280494, XM_015283123, XM_015293052, XM_015300180, XM_015295738, XM_015283765, XM_015289383, XM_015290091, XM_015302242, XM_015284560, XM_004938382, XM_015282415, XM_004935194, XM_015290507, XM_015282693, XM_015296236, XM_004940702, XM_015280040, XM_015280252,
XM_015279796, XM_004940040, XM_015288813, XM_015289679, XM_015283527, XM_015286758, XM_015297573, XM_015294019, XM_015281300, XM_015275959, XM_015290252, XM_015294021, XM_004935191, XM_015283761, XM_015289677, XM_015299657, XM_015295666, XM_015289820, XM_015289044, XM_015288799, XM_015290354, XM_015300184, XM_015283145, XM_015285120, XM_015289041,
XM_015288829, XM_004939175, XM_015300914, XM_015286177, XM_015277519, XM_015285272, XM_004943587, XM_015280512, XM_015286513, XM_004937722, XM_015296456, XM_015279789, XM_015280251, XM_420249, XM_004937195, XM_015300258, XM_015285126, XM_015291661, XM_004937931, XM_015285396, XM_015289385, XM_015283763, XM_015299392, XM_004945169, XM_015289678,
XM_004941992, XM_015288805, XM_015286178, XM_015300937, XM_015296227, XM_004945170, XM_015277524, XM_015285128, XM_015276182, XM_015294020, XM_015278703, XM_015285817

microRNA: gga-miR-196-1-3p
